Organism: Caenorhabditis elegans
Source: WormEnrichr library GO Cellular Component 2018
Set type: genes annotated to a Gene Ontology cellular component

Genes (19):
- abcf-3 (ABC transporter domain-containing protein)
- adr-1 (A-to-I RNA editing regulator adr-1)
- daf-31 (N-alpha-acetyltransferase daf-31)
- eif-3.H (Eukaryotic translation initiation factor 3 subunit H)
- F27D4.4 (Zinc finger CCCH domain-containing protein 15 homolog)
- gcn-1 (TOG domain-containing protein)
- gcn-2 (Eukaryotic translation initiation factor 2-alpha kinase gcn-2)
- mrpl-11 (Large ribosomal subunit protein uL11m)
- mrpl-13 (Ribosomal protein L13)
- mrps-12 (Small ribosomal subunit protein uS12m)
- mrps-7 (Small ribosomal subunit protein uS7m)
- rpl-12 (Large ribosomal subunit protein uL11)
- rpl-13A (Large ribosomal subunit protein uL13)
- rps-23 (Small ribosomal subunit protein uS12)
- rps-5 (Small ribosomal subunit protein uS7)
- Y17G9B.4 (Peptidyl-prolyl cis-trans isomerase)
- Y38E10A.8 (Protein kinase domain-containing protein)
- Y47D3A.21 (Density-regulated protein homolog)
- zyg-1 (putative serine/threonine-protein kinase zyg-1)

Gene list: ribosome (GO:0005840)
